Organism: Mus musculus (genes given as human orthologs)
Source: Harmonizome dataset MPO Gene-Phenotype Associations
Set type: phenotype
Association: gene-phenotype associations from phenotyping studies of knockout mice
Measurement: association by various assays depending on phenotype

Genes (10):
CASQ2, FKBP1B, ASPH, RYR2, RAPGEF4, SP4, KCNE3, SCN5A, TBX5, GJA1

Set: ventricular tachycardia
Link: http://www.informatics.jax.org/searches/Phat.cgi?id=MP:0008950
